Organism: Homo sapiens
Source: LncTarD

Positively regulated targets (17):
- CDK6 (cyclin dependent kinase 6): Breast cancer, ceRNA(miR-29c), cytotoxicity(+); PMID 31047896
- KDM2A (lysine demethylase 2A): Gastric cancer, ceRNA(miR-29b), cell growth(+);apoptosis process(-);cancer progression(+); PMID 32512188
- EZH2 (enhancer of zeste 2 polycomb repressive complex 2 subunit): Non-small cell lung cancer, interact with protein, oncogenic role(+); Gastric cancer, ceRNA(miR-124-3p), cell proliferation(+);cell invasion(+); Lung cancer, interact with protein, cell proliferation(+);cell migration(+);cell invasion(+);apoptosis process(-); PMID 27845772, 32373959, 31646568
- DRAM1 (DNA damage regulated autophagy modulator 1): Cervical cancer, ceRNA(miR-324-5p), cell proliferation(+);cell invasion(+); PMID 33116605
- PKM (pyruvate kinase M1/2): Lung adenocarcinoma, ceRNA(miR-625-5p), cell proliferation(+);cell invasion(+);cell migration(+); PMID 32716147
- CCND2 (cyclin D2): Malignant glioma, ceRNA(miR-124-3p), cell proliferation(+);cell invasion(+);tumor growth(+); PMID 30973678
- MMP9 (matrix metallopeptidase 9): Cervical cancer, chemoresistance(+);cell proliferation(+);cell invasion(+);cell migration(+); PMID 31180057
- BCL2 (BCL2 apoptosis regulator): Cervical cancer, chemoresistance(+);cell proliferation(+);cell invasion(+);cell migration(+); PMID 31180057
- miR-126-5p: Glioblastoma, sponge, WNT/beta-catenin signaling pathway(+);chemoresistance(+); PMID 34328678
- ABCC1 (ATP binding cassette subfamily C member 1 (ABCC1 blood group)): Cervical cancer, chemoresistance(+);cell proliferation(+);cell invasion(+);cell migration(+); PMID 31180057
- ABCB1 (ATP binding cassette subfamily B member 1): Cervical cancer, chemoresistance(+);cell proliferation(+);cell invasion(+);cell migration(+); PMID 31180057
- HIF1A (hypoxia inducible factor 1 subunit alpha): Colorectal cancer, ceRNA(miR-153-5p), cell proliferation(+);apoptosis process(-); PMID 32092829
- CCN1 (cellular communication network factor 1): Pre-eclampsia, ceRNA(miR-29b-p), cell invasion(-); PMID 31542614
- MMP2 (matrix metallopeptidase 2): Cervical cancer, chemoresistance(+);cell proliferation(+);cell invasion(+);cell migration(+); PMID 31180057
- STXBP4 (syntaxin binding protein 4): Breast cancer, ceRNA(miR-185), radiosensitivity(-); PMID 31539133
- EYA1 (EYA transcriptional coactivator and phosphatase 1): Hepatocellular carcinoma, ceRNA(miR-195), cell proliferation(+);cell invasion(+); PMID 31731191
- E2F1 (E2F transcription factor 1): Osteosarcoma, ceRNA(miR-185-3p), cancer progression(+); PMID 32964019

Negatively regulated targets (11):
- BAX (BCL2 associated X, apoptosis regulator): Cervical cancer, chemoresistance(+);cell proliferation(+);cell invasion(+);cell migration(+); PMID 31180057
- CASP3 (caspase 3): Cervical cancer, chemoresistance(+);cell proliferation(+);cell invasion(+);cell migration(+); PMID 31180057
- KLF2 (KLF transcription factor 2): Lung cancer, cell proliferation(+);cell migration(+);cell invasion(+);apoptosis process(-); PMID 31646568
- MIR424 (microRNA 424): Hepatocellular carcinoma, sponge, cell proliferation(+);cell metastasis(+);cell invasion(+);cell growth(+);apoptosis process(-); PMID 31081082
- miR-515-5p: Gastric cancer, sponge, cell proliferation(+);cell migration(+);cell invasion(+);MAPK signaling pathway(+);apoptosis process(-); PMID 32042282
- MMP2/9/12: Lung cancer, cell migration(-);cell invasion(-); PMID 32092827
- JAK2 (Janus kinase 2): Thyroid cancer, radioresistance(+);JAK2/STAT3 signaling pathway(+); PMID 31135274
- LATS2 (large tumor suppressor kinase 2): Lung cancer, cell proliferation(+);cell migration(+);cell invasion(+);apoptosis process(-); PMID 31646568
- CDKN1A (cyclin dependent kinase inhibitor 1A): Ovarian cancer, cell proliferation(+);colony formation(+); PMID 31016892
- CDKN1C (cyclin dependent kinase inhibitor 1C): Non-small cell lung cancer, histone modification, oncogenic role(+); PMID 27845772
- CDKN1B (cyclin dependent kinase inhibitor 1B): Estrogen-receptor negative breast cancer, interact with protein, cell proliferation(+);apoptosis process(-);cell growth(+);; PMID 31395854

Targets, other relation (1):
- KDM1A (lysine demethylase 1A): Lung cancer, interact with protein, cell proliferation(+);cell migration(+);cell invasion(+);apoptosis process(-); PMID 31646568

Regulator (lncRNA or gene): LINC00511 (long independently transcribed non-coding RNA 511)
